Organism: Homo sapiens
Source: DisGeNET, curated associations
Class: Disease or Syndrome

Associated genes (103):
- HLA-B (major histocompatibility complex, class I, B): score 0.50; CTD; 1 papers
- HLA-C (major histocompatibility complex, class I, C): score 0.40; CTD; 0 papers
- IFNG (interferon gamma): score 0.40; CTD; 1 papers
- IL2 (interleukin 2): score 0.40; CTD; 1 papers
- IL10 (interleukin 10): score 0.40; CTD; 1 papers
- KIR3DL1 (killer cell immunoglobulin like receptor, three Ig domains and long cytoplasmic tail 1): score 0.40; CTD; 1 papers
- MBL2 (mannose binding lectin 2): score 0.40; CTD; 1 papers
- CCL2 (C-C motif chemokine ligand 2): score 0.40; CTD; 0 papers
- CXCL12 (C-X-C motif chemokine ligand 12): score 0.40; CTD; 0 papers
- CD28 (CD28 molecule): score 0.39; CTD; 1 papers
- ALB (albumin): score 0.38; CTD; 1 papers
- CCL3L1 (C-C motif chemokine ligand 3 like 1): score 0.36; CTD; 0 papers
- IL2RA (interleukin 2 receptor subunit alpha): score 0.34; CTD; 1 papers
- SERPINA1 (serpin family A member 1): score 0.34; CTD; 1 papers
- CCL3 (C-C motif chemokine ligand 3): score 0.34; CTD; 0 papers
- TLR3 (toll like receptor 3): score 0.34; CTD; 0 papers
- CX3CR1 (C-X3-C motif chemokine receptor 1): score 0.33; CTD; 0 papers
- HP (haptoglobin): score 0.33; CTD; 1 papers
- SLC11A1 (solute carrier family 11 member 1): score 0.33; CTD; 1 papers
- TRIM5 (tripartite motif containing 5): score 0.33; CTD; 1 papers
- APOA1 (apolipoprotein A1): score 0.32; CTD; 1 papers
- CCR3 (C-C motif chemokine receptor 3): score 0.32; CTD; 1 papers
- CXCR1 (C-X-C motif chemokine receptor 1): score 0.32; CTD; 0 papers
- SIRT1 (sirtuin 1): score 0.32; CTD; 1 papers
- BAX (BCL2 associated X, apoptosis regulator): score 0.31; CTD; 1 papers
- CDC42 (cell division cycle 42): score 0.31; CTD; 1 papers
- CDKN1A (cyclin dependent kinase inhibitor 1A): score 0.31; CTD; 1 papers
- FCER2 (Fc epsilon receptor II): score 0.31; CTD; 1 papers
- HSPB1 (heat shock protein family B (small) member 1): score 0.31; CTD; 1 papers
- HSP90AA1 (heat shock protein 90 alpha family class A member 1): score 0.31; CTD; 1 papers
- ILF2 (interleukin enhancer binding factor 2): score 0.31; CTD; 1 papers
- MDM2 (MDM2 proto-oncogene): score 0.31; CTD; 1 papers
- OGG1 (8-oxoguanine DNA glycosylase): score 0.31; CTD; 1 papers
- PPIB (peptidylprolyl isomerase B): score 0.31; CTD; 1 papers
- CCL11 (C-C motif chemokine ligand 11): score 0.31; CTD; 0 papers
- IPO7 (importin 7): score 0.31; CTD; 1 papers
- CD209 (CD209 molecule): score 0.31; CTD; 1 papers
- ADRB2 (adrenoceptor beta 2): score 0.30; CTD; 1 papers
- BIRC2 (baculoviral IAP repeat containing 2): score 0.30; CTD; 1 papers
- BIRC3 (baculoviral IAP repeat containing 3): score 0.30; CTD; 1 papers
- ARHGAP4 (Rho GTPase activating protein 4): score 0.30; CTD; 1 papers
- ARHGDIA (Rho GDP dissociation inhibitor alpha): score 0.30; CTD; 1 papers
- ARHGDIB (Rho GDP dissociation inhibitor beta): score 0.30; CTD; 1 papers
- CLIC1 (CLIC family member 1): score 0.30; CTD; 1 papers
- GADD45A (growth arrest and DNA damage inducible alpha): score 0.30; CTD; 1 papers
- EIF4A1 (eukaryotic translation initiation factor 4A1): score 0.30; CTD; 1 papers
- EIF4EBP1 (eukaryotic translation initiation factor 4E binding protein 1): score 0.30; CTD; 1 papers
- GTF3A (general transcription factor IIIA): score 0.30; CTD; 1 papers
- HDGF (heparin binding growth factor): score 0.30; CTD; 1 papers
- HSPA9 (heat shock protein family A (Hsp70) member 9): score 0.30; CTD; 1 papers
- HSP90AB1 (heat shock protein 90 alpha family class B member 1): score 0.30; CTD; 1 papers
- HSPD1 (heat shock protein family D (Hsp60) member 1): score 0.30; CTD; 1 papers
- IL4R (interleukin 4 receptor): score 0.30; CTD; 0 papers
- EIF6 (eukaryotic translation initiation factor 6): score 0.30; CTD; 1 papers
- KPNB1 (karyopherin subunit beta 1): score 0.30; CTD; 1 papers
- LYN (LYN proto-oncogene, Src family tyrosine kinase): score 0.30; CTD; 1 papers
- MAZ (MYC associated zinc finger protein): score 0.30; CTD; 1 papers
- NUP88 (nucleoporin 88): score 0.30; CTD; 1 papers
- ODC1 (ornithine decarboxylase 1): score 0.30; CTD; 1 papers
- PSMA4 (proteasome 20S subunit alpha 4): score 0.30; CTD; 1 papers
- PSMA5 (proteasome 20S subunit alpha 5): score 0.30; CTD; 1 papers
- PSMA6 (proteasome 20S subunit alpha 6): score 0.30; CTD; 1 papers
- PSMB4 (proteasome 20S subunit beta 4): score 0.30; CTD; 1 papers
- PSMB10 (proteasome 20S subunit beta 10): score 0.30; CTD; 1 papers
- PSMC3 (proteasome 26S subunit, ATPase 3): score 0.30; CTD; 1 papers
- PSMC5 (proteasome 26S subunit, ATPase 5): score 0.30; CTD; 1 papers
- PSMD3 (proteasome 26S subunit, non-ATPase 3): score 0.30; CTD; 1 papers
- PSMD8 (proteasome 26S subunit, non-ATPase 8): score 0.30; CTD; 1 papers
- PSMD13 (proteasome 26S subunit, non-ATPase 13): score 0.30; CTD; 1 papers
- PSME1 (proteasome activator subunit 1): score 0.30; CTD; 1 papers
- PSME2 (proteasome activator subunit 2): score 0.30; CTD; 1 papers
- PTCH1 (patched 1): score 0.30; CTD; 1 papers
- RAN (RAN, member RAS oncogene family): score 0.30; CTD; 1 papers
- RANBP1 (RAN binding protein 1): score 0.30; CTD; 1 papers
- SFPQ (splicing factor proline and glutamine rich): score 0.30; CTD; 1 papers
- SRSF1 (serine and arginine rich splicing factor 1): score 0.30; CTD; 1 papers
- SNRPD3 (small nuclear ribonucleoprotein D3 polypeptide): score 0.30; CTD; 1 papers
- SRF (serum response factor): score 0.30; CTD; 1 papers
- TAF9 (TATA-box binding protein associated factor 9): score 0.30; CTD; 1 papers
- CCT3 (chaperonin containing TCP1 subunit 3): score 0.30; CTD; 1 papers
- DNAJC7 (DnaJ heat shock protein family (Hsp40) member C7): score 0.30; CTD; 1 papers
- U2AF1 (U2 small nuclear RNA auxiliary factor 1): score 0.30; CTD; 1 papers
- YY1 (YY1 transcription factor): score 0.30; CTD; 1 papers
- EIF3B (eukaryotic translation initiation factor 3 subunit B): score 0.30; CTD; 1 papers
- SRSF9 (serine and arginine rich splicing factor 9): score 0.30; CTD; 1 papers
- RAB11B (RAB11B, member RAS oncogene family): score 0.30; CTD; 1 papers
- BAG3 (BAG cochaperone 3): score 0.30; CTD; 1 papers
- PSMD6 (proteasome 26S subunit, non-ATPase 6): score 0.30; CTD; 1 papers
- ALYREF (Aly/REF export factor): score 0.30; CTD; 1 papers
- PSME3 (proteasome activator subunit 3): score 0.30; CTD; 1 papers
- NUTF2 (nuclear transport factor 2): score 0.30; CTD; 1 papers
- SIGMAR1 (sigma receptor chaperone 1): score 0.30; CTD; 1 papers
- EMG1 (EMG1 N1-specific pseudouridine methyltransferase): score 0.30; CTD; 1 papers
- CCT7 (chaperonin containing TCP1 subunit 7): score 0.30; CTD; 1 papers
- PRPF8 (pre-mRNA processing factor 8): score 0.30; CTD; 1 papers
- HSPH1 (heat shock protein family H (Hsp110) member 1): score 0.30; CTD; 1 papers
- SF3A3 (splicing factor 3a subunit 3): score 0.30; CTD; 1 papers
- COPS6 (COP9 signalosome subunit 6): score 0.30; CTD; 1 papers
- RAB32 (RAB32, member RAS oncogene family): score 0.30; CTD; 1 papers
- CCT5 (chaperonin containing TCP1 subunit 5): score 0.30; CTD; 1 papers
- PSME4 (proteasome activator subunit 4): score 0.30; CTD; 1 papers
- ARAP3 (ArfGAP with RhoGAP domain, ankyrin repeat and PH domain 3): score 0.30; CTD; 1 papers
- GRPEL1 (GrpE like 1, mitochondrial): score 0.30; CTD; 1 papers

Disease: HIV Infections
UMLS: C0019693
